CALMIDAZOLIUM CHLORIDE
Homo sapiens, DGIdb

Targets (20):
- USP2 (ubiquitin specific peptidase 2): DTC
- NPSR1 (neuropeptide S receptor 1): DTC
- POLK (DNA polymerase kappa): DTC
- APAF1 (apoptotic peptidase activating factor 1): DTC
- UBE2N (ubiquitin conjugating enzyme E2 N): DTC
- FEN1 (flap structure-specific endonuclease 1): DTC
- TMPRSS15 (transmembrane serine protease 15): DTC
- MPHOSPH8 (M-phase phosphoprotein 8): DTC
- ATXN2 (ataxin 2): DTC
- BLM (BLM RecQ like helicase): DTC
- KCNH2 (potassium voltage-gated channel subfamily H member 2): DTC
- SUMO1 (small ubiquitin like modifier 1): DTC
- EHMT2 (euchromatic histone lysine methyltransferase 2): DTC
- GMNN (geminin DNA replication inhibitor): DTC
- KDM4A (lysine demethylase 4A): DTC
- GLS (glutaminase): DTC
- IDH1 (isocitrate dehydrogenase (NADP(+)) 1): DTC
- SMAD3 (SMAD family member 3): DTC
- HSP90AA1 (heat shock protein 90 alpha family class A member 1): DTC
- IDE (insulin degrading enzyme): DTC
